IRX6 (iroquois homeobox 6)
Homo sapiens, ChEA3 tissue library, circulatory

Content: genes co-expressed with the factor in samples of this tissue

Co-expressed genes (299):
KCNQ3 LPL AKAP13 GPR17 ABRA GALNT17 PDZD2 PFKFB2 QRFPR AF121897.4 SLC26A9 NRAP PLIN5 PRODH PIP5K1B RP1-206D15.5 TMOD1 TRIM63 SORBS1 RP11-203L2.3 CKMT2 RETREG1 ITGA9 SLC19A2 PKP2
LARGE1 SLC25A4 HP JPH1 UBE2L2 CFL1P3 CCDC141 FHIP1A TNNC1 MYH14 PRSS45P RP11-83M16.4 COBL MYO18B RORC PPP1R1A MCF2L AC002366.3 CDIN1 LRRC2 RP11-748L13.2 EGF AKAP19 MYOZ2 BMPR1AP1
KCNQ1 APOBEC2 PPARGC1A SLC5A1 POPDC2 DAPK2 CASZ1 KLF15 PPP1R9A HPR NDRG2 HRC CPEB4 USP54 ACTN2 SPARCL1 FILIP1 AMELX REDIC1 TNNI3 PDE4D B4GALNT3 YBX2 RPL3L SLC2A4
LARP4P CKM ASB11 CTNND2 TACC2 LMOD2 DSCAML1 NPNT MYOM1 KCNIP2 CSRP3 SPTB RP11-648L3.1 LONRF2 HEYL RP11-56H7.2 CTNNA3 MYL2 PRSS50 TNNT2 ZNF750 NR4A3 PALM2AKAP2 PPARGC1B CTB-50L17.14
ADAMTS9 TCAP CH17-472G23.4 ARHGAP5 EDNRB RPL5P14 ADCY1 MYH7 HIPK3 HIPK2 LRRN1 KLHL40 TPO AASS SYNM RBM20 FABP3 TATDN2P3 PDE3A APOD AC007618.3 ZBTB16 AC009313.2 TMEM164 ZNF106
SRL VPS13D TBX20 MESTP1 CTD-2183H9.7 PCDH9 ADAMTS4 GPX3 RRAGD FAM151A FNIP2 ADCY5 OBSCN PRKAA2 MYOM2 NOSTRIN SMPX IGSF9B RBM24 DGKG MARK3 PRSS42P AC013461.1 TATDN2P1 MYO7B
RP11-666A20.3 MYPN ACE2 HMGCS2 CRYAB ART3 TRIM54 C10orf62 RYR2 CYP2J2 MYL3 MYH7B TESC USP2 PER1 TNS1 RP11-315D13.1 SLC8A1 RP11-693N9.1 AKAP6 PDK4 RPL7P3 C8orf34 HFM1 L3MBTL4
HHATL MYBPC3 CBLB C14orf180 MYOT CPT1B PAIP2B CLCP1 CFAP61 RGL3 GRIK3 KLF9 STYXL2 KLHL24 ASB10 CLIC5 SLC5A9 CACNA1C COX6A2 FXYD2 TPST2P1 ARHGAP10 SOX10 KBTBD12 USP13
AC004076.7 DUSP26 ACSS3 SMG1P3 PRDM16 ACOT11 A2M TRPM7 PARM1 CMYA5 KBTBD13 MLIP GPAT3 DIPK1C KLHL31 ADGB TXLNB RHOQ KIF21A STOX2 CAV3 ADPRHL1 CECR2 ESYT3 ALDH6A1
GKAP1 PGAM2 MB PEBP4 RP11-597M17.2 UBAP1L TUBB4BP5 UBR3 FHL5 CACNB2 RAB21 NPY6RP PDE4DIP SPHKAP RP11-93H12.3 GULOP KIF1A MAN1A2P1 DNM1P51 IP6K3 ESRRG CPAMD8 PLCXD3 RP11-108A14.2 FOSL2
C11orf96 ENPEP LRRC14B LAMA2 RP11-1082L8.1 PACRG AP000925.2 ROPN1B RPL7L1P3 ADHFE1 SYDE2 WI2-1896O14.1 RP1-302D9.5 RP11-30P21.2 POPDC1 SLC16A7 PDE7A RP11-541H12.1 WNK2 VIPR2 ANO5 TMEM116 ARHGAP26 PIK3R1 CASQ2
IRS2 ABCC5 TSPOAP1 CSPG4P11 RBPMS2 PLCL2 CSNK1A1P1 CERS6 RP4-597J3.1 RP11-766F14.2 DES SLC4A3 RNF150 DHRS7C CSPG4P12 SIK2 TNNI3K WNK1 MUC20 PPM1L SLC25A27 GLP2R MAB21L4 FBXO40
